Organism: Homo sapiens
Source: Enrichr library BioPlex 2017
Set type: proteins that physically interact with the named protein or belong to its complex
Resource: http://bioplex.hms.harvard.edu/

Genes (39):
THBS4, PEX6, TOP2A, TUBB8, DDX11, RAD21, TRO, CCZ1, ASCC3, MCM9, C5orf34, PDE7A, ARHGEF1, APBB1, CCT2, DIP2A, TIGD5, THBS1, TUBB3, IQSEC2, CORO7, SMG8, HASPIN, RPL23, HSPD1,
MAP3K7, SH3BP4, FANCB, FDXR, MTPAP, TUBA4A, MKS1, MTO1, TUBA1A, SLC25A6, BLVRA, RFC1, DNAJA3, RIPK4

Gene list: THBS3
